Organism: Danio rerio
Source: FishEnrichr library GO Biological Process GeneRIF Predicted zscore
Set type: genes predicted for the term from their co-expression with genes already linked to it

Genes (85):
- ackr3b (atypical chemokine receptor 3b)
- ajuba (ajuba LIM protein)
- akt2 (AKT serine/threonine kinase 2)
- and1 (actinodin1)
- anxa3a (annexin A3a)
- apln (apelin)
- aqp3a (aquaporin 3a)
- atp1a1a.2 (ATPase Na+/K+ transporting subunit alpha 1a, tandem duplicate 2)
- cav1 (caveolin 1)
- cd2ap (CD2 associated protein)
- cemip2 (cell migration inducing hyaluronidase 2)
- cldnb (claudin b)
- clint1a (clathrin interactor 1a)
- col12a1a (collagen, type XII, alpha 1a)
- col12a1b (collagen, type XII, alpha 1b)
- col18a1a (collagen type XVIII alpha 1 chain a)
- col1a1a (collagen, type I, alpha 1a)
- col1a1b (collagen, type I, alpha 1b)
- col2a1b (collagen, type II, alpha 1b)
- col4a5 (collagen type IV alpha 5 chain)
- col4a6 (collagen, type IV, alpha 6)
- crabp2a (cellular retinoic acid binding protein 2, a)
- creb3l2 (cAMP responsive element binding protein 3 like 2)
- csnk1da (casein kinase 1, delta a)
- ctsk (cathepsin K)
- dlx3b (distal-less homeobox 3b)
- dusp6 (dual specificity phosphatase 6)
- dysf (dysferlin, limb girdle muscular dystrophy 2B (autosomal recessive))
- egfl6 (EGF like domain multiple 6)
- erbb3a (erb-b2 receptor tyrosine kinase 3a)
- ewsr1a (EWS RNA binding protein 1a)
- fgfr2 (fibroblast growth factor receptor 2)
- flna (filamin A, alpha (actin binding protein 280))
- fn1b (fibronectin 1b)
- foxq1a (forkhead box Q1a)
- fras1 (Fraser extracellular matrix complex subunit 1)
- frem2a (FRAS1 related extracellular matrix 2a)
- frem3 (Fras1 related extracellular matrix 3)
- fzd2 (frizzled class receptor 2)
- grhl1 (grainyhead like transcription factor 1)
- inppl1a (inositol polyphosphate phosphatase like 1a)
- ism1 (isthmin 1)
- itpr3 (inositol 1,4,5-trisphosphate receptor, type 3)
- jupa (junction plakoglobin a)
- krt8 (keratin 8)
- lamb1a (laminin subunit beta 1a)
- lpp (LIM domain containing preferred translocation partner in lipoma)
- lum (lumican)
- macf1a (microtubule actin crosslinking factor 1a)
- mdka (midkine a)
- meis1b (Meis homeobox 1 b)
- mmp11b (matrix metallopeptidase 11b)
- mmp14a (matrix metallopeptidase 14a (membrane-inserted))
- mmp14b (matrix metallopeptidase 14b (membrane-inserted))
- mmp2 (matrix metallopeptidase 2)
- myh9a (myosin, heavy chain 9a, non-muscle)
- myo18aa (myosin XVIIIAa)
- myo1cb (myosin Ic, paralog b)
- myo5b (myosin VB)
- net1 (neuroepithelial cell transforming 1)
- notch3 (notch receptor 3)
- pak2a (p21 protein (Cdc42/Rac)-activated kinase 2a)
- pkz (protein kinase containing Z-DNA binding domains)
- plod1a (procollagen-lysine, 2-oxoglutarate 5-dioxygenase 1a)
- prkar1aa (protein kinase, cAMP-dependent, regulatory, type I, alpha (tissue specific extinguisher 1) a)
- rab11a (RAB11a, member RAS oncogene family)
- rock2a (rho-associated, coiled-coil containing protein kinase 2a)
- rpl22l1 (ribosomal protein L22-like 1)
- rpl36 (ribosomal protein L36)
- rpl5a (ribosomal protein L5a)
- smad1 (SMAD family member 1)
- sparc (secreted protein, acidic, cysteine-rich (osteonectin))
- tfap2a (transcription factor AP-2 alpha)
- tfap2c (transcription factor AP-2 gamma (activating enhancer binding protein 2 gamma))
- thbs4b (thrombospondin 4b)
- tp53bp2a (tumor protein p53 binding protein, 2a)
- tp63 (tumor protein p63)
- tpm3 (tropomyosin 3)
- vclb (vinculin b)
- vdac2 (voltage-dependent anion channel 2)
- vwa2 (von Willebrand factor A domain containing 2)
- wls (Wnt ligand secretion mediator)
- wnt5a (wingless-type MMTV integration site family, member 5a)
- wnt5b (wingless-type MMTV integration site family, member 5b)
- yap1 (Yes1 associated transcriptional regulator)

Gene list: epithelial structure maintenance (GO:0010669)
